Leptotrichia buccalis C-1013-b: curated Gene Ontology annotations
Source: UniProt-GOA
Evidence codes: IDA direct assay; ISS sequence or structural similarity

lactose catabolic process (biological process, GO:0005990)
- lacG (6-phospho-beta-galactosidase): involved in, IDA PMID:12351228

6-phospho-beta-galactosidase activity (molecular function, GO:0033920)
- lacG: enables, IDA PMID:12351228

galactosidase activity (molecular function, GO:0015925)
- lacG: enables, IDA PMID:12351228

bacterial microcompartment (cellular component, GO:0031469)
- pduL (Phosphate propanoyltransferase): located in, ISS
